# MFE-296

Organism: Homo sapiens
Source: Enrichr library DepMap WG CRISPR Screens Sanger CellLines 2019
Set type: genes whose CRISPR knockout reduces the fitness of a cancer cell line
Resource: https://depmap.org/

Genes (447):
AASDHPPT, ACAD9, ACAP2, ACLY, ADAM10, ADAMTS10, ADH5, AGBL3, AGL, AGR3, AKT1, ALG13, ALG5, AMY1B, ANGPT1, ANGPTL5, ANKMY2, AP1S2, AP3S1, ARHGAP11A, ARHGAP11B, ARHGEF35, ARL1, ARPC3, ATF4,
ATL1, ATP1B1, ATP5F1C, ATP5MGL, ATP5PO, BAK1, BAP1, BARD1, BCAP29, BIRC2, BIVM, BNIP3, BOLA3, BPTF, BRD2, BRD7, BTAF1, C12orf75, C3orf62, C5orf15, C5orf52, CAAP1, CARS2, CASP3, CCDC90B,
CCNL1, CCNYL1, CD9, CDADC1, CDK2, CDK4, CEP55, CETN2, CFH, CFLAR, CIMAP3, CNGA1, COA5, COIL, COMMD3, COPRS, COQ2, COQ4, COX19, COX20, COX5A, COX6B1, COX6C, COX7C, CPA6,
CRIPT, CRLF3, CRLS1, CRTAM, CTDNEP1, CWF19L1, CYP3A43, DARS2, DAZL, DCTN4, DDX3X, DDX42, DEFB103A, DEFB103B, DEFB129, DIP2B, DIPK1A, DIS3, DLD, DMAC2, DNAJA1, DNAJB6, DNLZ, DPY30, DROSHA,
DSEL, DYNLT2, EAPP, EED, EEF1AKMT1, EEF1G, EEF2KMT, EFNB2, EHMT2, EIF2B1, EIF4G1, EMC1, EMC7, EP300, EPS15L1, ERLN, EXOC1, EZH2, FAM133A, FAM133B, FAM25A, FAM91A1, FECH, FGFR2, FPR2,
FTSJ3, FXN, GABARAP, GLRX5, GNA13, GOT2, GPX4, GSK3B, GTF2H2, GTF2H5, GTF2I, H1-2, H2AC12, H2AC18, H2AC19, H2AC20, H3C15, HEPN1, HESX1, HGS, HIGD2A, HIKESHI, HMGN5, HNRNPH3, HSP90B1,
IBA57, IFNA2, IFNA5, IL23A, IMMT, ING3, IPO7, IQCB1, ISCA1, ISCA2, ITGAV, KBTBD4, KRTAP5-7, KRTCAP2, L3MBTL3, LAGE3, LAMTOR2, LARP1B, LCE1C, LCE3D, LIAS, LIPA, LIPT1, LLPH, LMO7DN,
LRRC28, LTF, LUC7L2, LUM, LYRM2, MAD2L1BP, MAEL, MANF, MAP2K4, MAPK1IP1L, MARS2, MCMDC2, MCTS1, METTL15, METTL17, MIA2, MIS18BP1, MITD1, MIX23, MLST8, MMGT1, MPPE1, MPRIP, MRM2, MRPL1,
MRPL10, MRPL11, MRPL15, MRPL16, MRPL17, MRPL18, MRPL19, MRPL21, MRPL23, MRPL27, MRPL28, MRPL3, MRPL32, MRPL35, MRPL37, MRPL38, MRPL4, MRPL40, MRPL41, MRPL43, MRPL45, MRPL46, MRPL48, MRPL50, MRPL53,
MRPL54, MRPL55, MRPL57, MRPL58, MRPS11, MRPS18A, MRPS18B, MRPS18C, MRPS2, MRPS22, MRPS23, MRPS24, MRPS25, MRPS26, MRPS30, MRPS31, MRPS33, MRPS34, MRPS35, MRPS5, MTERF3, MTG2, MTRF1L, MYCBPAP, NAE1,
NARS2, NCK1, NCKAP1, NCKAP5L, NCOA6, NDUFA11, NDUFA12, NDUFA13, NDUFA6, NDUFA8, NDUFAB1, NDUFAF1, NDUFAF2, NDUFAF3, NDUFAF4, NDUFAF5, NDUFAF6, NDUFAF7, NDUFAF8, NDUFB1, NDUFB2, NDUFB4, NDUFB7, NDUFB8, NDUFC1,
NDUFC2, NDUFS2, NDUFS5, NDUFS8, NEMP2, NFKB1, NIT2, NME2, NMNAT1, NMT1, NOA1, NOLC1, NOP9, NPHP3, NPY1R, NRDC, NUCB2, NUCKS1, NUMA1, NUP35, OGDH, OPRPN, PA2G4, PAICS, PALM2AKAP2,
PAPOLA, PARP11, PCGF1, PCMTD1, PCMTD2, PCYOX1, PDCD5, PDSS1, PFDN1, PFDN4, PHGR1, PIGW, PIGY, PKN2, PLA2G10, PLA2G12A, POC1B-GALNT4, POLRMT, POU2F1, PPIL1, PPP3CB, PRCC, PRKAG1, PRKAG2, PRKRIP1,
PRPF39, PSMC5, PTEN, PTP4A1, PYURF, RAB28, RAB5A, RAP2C, RBM44, RBMS1, RCOR1, REV3L, RGS13, RHOT1, RICTOR, RPL22L1, RPL36AL, RPS6KB1, RPUSD4, RRAGA, RTN4IP1, RWDD4, S100A10, SART1, SAT2,
SCAF1, SCARF1, SCGB1C1, SDHB, SEC14L1, SEC14L2, SEC62, SEC63, SELENOK, SGCD, SHLD1, SKA3, SLC25A33, SLC25A40, SLC30A6, SLITRK2, SMS, SNAPIN, SNTA1, SNX6, SOX2, SPANXC, SPANXN4, SPINK9, STARD7,
STK3, STKLD1, SUCLA2, SUGT1, SURF6, SUZ12, TAS2R39, TCEAL1, TFAM, TFB1M, TFB2M, THG1L, TIMM22, TIMM29, TIMMDC1, TJAP1, TM2D2, TMEM161B, TMEM184C, TMX2, TRAF2, TRAF4, TRIM37, TTC19, TTF1,
TUFM, TWF1, TWNK, UBE2D2, UBE2H, UBFD1, UCHL5, UFC1, UGT1A5, UQCRC2, UQCRQ, UROD, USP46, USP7, UVRAG, VARS2, VDAC2, VGLL3, VHL, VN1R1, VN1R2, VTI1B, WAC, WDR44, WDR74,
WRN, XRCC2, XRN1, YARS2, YWHAE, YWHAZ, ZBED11, ZC3H18, ZCRB1, ZFAND1, ZFX, ZMAT5, ZNF425, ZNF431, ZNF484, ZNF486, ZNF689, ZNF706, ZNF91, ZNF98, ZNRD2, ZRSR2
